Phenotype: 1-5 toe syndactyly
Species: Homo sapiens
Database: Human Phenotype Ontology gene annotations
Description: Syndactyly with fusion of toes one to five (complete syndactyly of all toes of the foot).
Identifier: HP:0010713
Synonyms: Syndactyly of all toes; Webbed 1st-5th toes
Parent terms: is a Toe syndactyly

Genes with this phenotype in their diseases (1):
- GLI3 (GLI family zinc finger 3): polysyndactyly 4 (OMIM:174700)
